Organism: Mus musculus
Source: miEAA, GO Annotations indirect mature

microRNAs (1):
mmu-miR-340-5p

microRNA set: molybdenum incorporation into molybdenum-molybdopterin complex (GO:0018315)
